# negative regulation of calcium ion-dependent exocytosis

Organism: Danio rerio
Source: Gene Ontology annotations
Aspect: biological process
Evidence codes: IBA biological aspect of ancestor

Any process that stops, prevents, or reduces the frequency, rate or extent of calcium ion-dependent exocytosis.

Genes annotated directly (1):
- cbarpb (CACN subunit beta associated regulatory protein b): involved in, IBA

Identifier: GO:0045955
Synonyms: down regulation of calcium ion-dependent exocytosis; down-regulation of calcium ion-dependent exocytosis; downregulation of calcium ion-dependent exocytosis
Parent terms: is a regulation of calcium ion-dependent exocytosis; is a negative regulation of regulated secretory pathway
Regulates: negatively regulates calcium-ion regulated exocytosis
